Disease: platelet-type bleeding disorder 3
Species: Mus musculus
Database: Alliance of Genome Resources disease annotations
Description: A blood platelet disease characterized by enhanced binding of von Willebrand factor by the platelet glycoprotein Ib receptor complex that has material basis in mutation in the GP1BA gene on chromosome 17p13.2.
Identifier: DOID:0111056
Synonyms: BDPLT3; pseudo-Von Willebrand disease; PT-VWD; Von Willebrand disease, platelet type; VWDP
Parent terms: is a autosomal dominant disease; is a von Willebrand's disease; is a Inherited Blood Coagulation Disease
Evidence codes: IEA electronic annotation

Associated genes (1):
- Gp1ba (glycoprotein 1b, alpha polypeptide): implicated via orthology, IEA based on GP1BA (Hsa)
